Organism: Homo sapiens
Source: Harmonizome dataset GWASdb SNP-Disease Associations
Set type: disease
Association: gene-disease associations by manual GWAS curation
Measurement: genetic association by data aggregation from genome-wide association and other genetic association studies

Genes (45):
- HLA-DPB1 (major histocompatibility complex, class II, DP beta 1)
- NAB1 (NGFI-A binding protein 1)
- IL12RB2 (interleukin 12 receptor subunit beta 2)
- TNPO3 (transportin 3)
- TNFSF15 (TNF superfamily member 15)
- SPIB (Spi-B transcription factor)
- RPL3 (ribosomal protein L3)
- CLEC16A (C-type lectin domain containing 16A)
- EXOC3L4 (exocyst complex component 3 like 4)
- RAD51B (RAD51 paralog B)
- TNFSF8 (TNF superfamily member 8)
- TIMMDC1 (translocase of inner mitochondrial membrane domain containing 1)
- TSBP1 (testis expressed basic protein 1)
- RPS6KA4 (ribosomal protein S6 kinase A4)
- ARHGAP31 (Rho GTPase activating protein 31)
- TMEM39A (transmembrane protein 39A)
- IL7R (interleukin 7 receptor)
- TNFRSF1A (TNF receptor superfamily member 1A)
- IKZF3 (IKAROS family zinc finger 3)
- DENND1B (DENN domain containing 1B)
- PRDM16 (PR/SET domain 16)
- PLCL2 (phospholipase C like 2)
- MED1 (mediator complex subunit 1)
- PRICKLE1 (prickle planar cell polarity protein 1)
- COL17A1 (collagen type XVII alpha 1 chain)
- ELMO1 (engulfment and cell motility 1)
- TP63 (tumor protein p63)
- CDK12 (cyclin dependent kinase 12)
- SDK1 (sidekick cell adhesion molecule 1)
- PLCB1 (phospholipase C beta 1)
- FBXL20 (F-box and leucine rich repeat protein 20)
- SLC17A8 (solute carrier family 17 member 8)
- PAX3 (paired box 3)
- GRIK1 (glutamate ionotropic receptor kainate type subunit 1)
- CNTN5 (contactin 5)
- GLI3 (GLI family zinc finger 3)
- MANBA (mannosidase beta)
- STAT4 (signal transducer and activator of transcription 4)
- CCDC88B (coiled-coil and HOOK domain protein 88B)
- LBH (LBH regulator of Wnt signaling pathway)
- HECTD4 (HECT domain E3 ubiquitin protein ligase 4)
- HNRNPK (heterogeneous nuclear ribonucleoprotein K)
- MACIR (macrophage immunometabolism regulator)
- MAPT (microtubule associated protein tau)
- COLEC12 (collectin subfamily member 12)

Gene list: autoimmune disease of urogenital tract
A hypersensitivity reaction type II disease that is the abnormal functioning of the immune system that causes your immune system to produce antibodies or T cells against cells and/or tissues in the urogenital tract. (Human Disease Ontology, DOID_0060049)
Link: http://jjwanglab.org/gwasdb/gwasdb2/gwasdb2/go_trait/DOID:0060049
